trimethyllysine dioxygenase activity
Aspergillus nidulans FGSC A4, Gene Ontology annotations

Catalysis of the reaction: 2-oxoglutarate + N(6),N(6),N(6)-trimethyl-L-lysine + O2 = 3-hydroxy-N(6),N(6),N(6)-trimethyl-L-lysine + CO2 + succinate.

Identifier: GO:0050353
Parent terms: is a 2-oxoglutarate-dependent dioxygenase activity
Aspect: molecular function
Evidence codes: IBA biological aspect of ancestor; IEA electronic annotation

Genes annotated directly (1):
- ANIA_10527 (putative trimethyllysine dioxygenase TmlH): enables, IBA; IEA
